Drugs and their targets in the Therapeutic Target Database (DSigDB)
Organism: Homo sapiens

AGN-PC-07ZED2: inhibitor of TOP1
luteolin: inhibitor of TOP1
4-hydroxysaprothoquinone: inhibitor of TOP1
10-Hydroxycamptothecin: inhibitor of TOP1
5-Hydroxyindole-3-acetic acid: ligand of TOP1
ROSETTACIN: inhibitor of TOP1
TAS103 dihydrochloride: inhibitor of TOP1
Oprea1_415308: inhibitor of TOP1
CHEMBL463437: inhibitor of TOP1
camptothecin: inhibitor of TOP1
AGN-PC-07ZEAG: inhibitor of TOP1, TOP2A, TOP2B
topostatin: inhibitor of TOP1, TOP2A, TOP2B
AGN-PC-07ZE9A: inhibitor of TOP1, TOP2A, TOP2B
AGN-PC-07ZE9B: inhibitor of TOP1, TOP2A, TOP2B
irinotecan: inhibitor of TOP1, TYMS; drug s of TOP1, TYMS
cinoxacin: inhibitor of TOP2A, TOP2B; drug s of TOP2A, TOP2B
AMIFLOXACIN: inhibitor of TOP2A, TOP2B
Quinolones: inhibitor of TOP2A, TOP2B; drug s of TOP2A, TOP2B
AGN-PC-080QNS: inhibitor of TOP2A, TOP2B
Voreloxin: inhibitor of TOP2A, TOP2B; drug s of TOP2A, TOP2B
ciprofloxacin: multitarget of TOP2A, TOP2B; inhibitor of TOP2A, TOP2B; drug s of TOP2A, TOP2B
ellipticine: inhibitor of TOP2A, TOP2B
Pefloxacin: inhibitor of TOP2A, TOP2B; drug s of TOP2A, TOP2B
daunorubicin: inhibitor of TOP2A, TOP2B
Howiinol A: inhibitor of TOP2A, TOP2B
makaluvamine N: inhibitor of TOP2A, TOP2B
Ethyliminum: inhibitor of TOP2A, TOP2B
AC1OCF6H: inhibitor of TOP2A, TOP2B; drug s of TOP2A, TOP2B
novobiocin: inhibitor of TOP2A, TOP2B; drug s of TOP2A, TOP2B
enoxacin: inhibitor of TOP2A, TOP2B; drug s of TOP2A, TOP2B
Besifloxacin: drug s of TOP2A, TOP2B
mitoxantrone: inhibitor of TOP2A, TOP2B; drug s of TOP2A, TOP2B
Gemifloxacin: multitarget of TOP2A, TOP2B; inhibitor of TOP2A, TOP2B; drug s of TOP2A, TOP2B
Antibiotic MA 144G1: inhibitor of TOP2A, TOP2B; drug s of TOP2A, TOP2B
Salvicine: inhibitor of TOP2A, TOP2B; drug s of TOP2A, TOP2B
etoposide: inhibitor of TOP2A, TOP2B; drug s of TOP2A, TOP2B
Dexrazoxane hydrochloride: inhibitor of TOP2A, TOP2B; drug s of TOP2A, TOP2B
CHEMBL491188: inhibitor of TOP2A, TOP2B
doxorubicin: inhibitor of TOP2A, TOP2B; drug s of TOP2A, TOP2B
ICRF-193: inhibitor of TOP2A, TOP2B
